Organism: Homo sapiens
Source: Enrichr library Rare Diseases GeneRIF ARCHS4 Predictions
Set type: genes associated with a disease
Resource: https://www.ncbi.nlm.nih.gov/gene/about-generif

Genes (200):
CFHR2 ACSM5 SLC28A1 HP ALB LRG1 SDS SLC10A1 PON1 H6PD ADH1B APOA5 F12 NAT2 SERPINA3 C8B SERPINA11 CPB2 CFI SLCO1B1 CYP4A11 FCN2 AKR1C4 F11 ITIH1
PRODH2 ACOX2 A1CF PLGLB2 ANG RBP5 INHBC ASL CFHR5 C4A ADH1C APOC2 CFHR4 APOH CYP2E1 ABCB4 C1RL MAOB C2 GBP7 MBL2 PCK1 F9 ADH4 CYP4F2
C1S ALDH4A1 TMPRSS6 HAO2 TMEM176A TDO2 APOF GLYCTK GLYAT APCS HPX ABCG8 SERPINA1 PAH ASGR1 UGT1A4 AGT CYP8B1 OAF TF AGXT2 HPN C3 UGT2B4 BAAT
ACSM2B ARG1 CYP2D6 C5 ABCC6 ADH1A TFR2 VTN SAA4 OTC C3P1 DPYS LPA TAT ABCG5 UGT1A3 HPR SLC22A7 RARRES2 AOX1 SERPINF2 FMO5 HPD FMO3 CFHR1
PROC APOC1 CYP2B6 C6 FTCD CYP2C8 ASGR2 AFM ORM1 SLCO2B1 RGN HSD17B6 BHMT2 C8A SLC25A47 GJB1 ITIH2 C4BPA CFB C8G CYP4A22 AMBP F2 FGA A2M
ORM2 MLXIPL A1BG NUCB1 HGD ADH6 C4B APOC4-APOC2 HGFAC SLC22A1 UGT2B7 ABCB11 G6PC1 F7 SERPIND1 ARHGEF10L MST1 CFH AMDHD1 SLC22A10 SULT2A1 FGB ITIH3 SERPINA4 ANGPTL3
ACOT12 CFHR3 FGL1 SEC16B ITIH4 GCKR PC ACSM2A RP5-966M1.6 MAT1A HRG F13B FGG APOC3 C9 C1R SLC38A3 POR SLC2A2 UROC1 SERPINA7 F5 PGLYRP2 UGT1A1 GYS2
CYP2C9 GNMT CYP2A6 SELENOP KNG1 MST1P2 IGFALS RP4-608O15.3 SERPING1 CP SERPINC1 NR1I2 BHMT CES1 CYP27A1 UGT2B10 NR1H4 PCK2 PLG AGXT AADAC HAO1 MASP2 EPHX1 MTND4P20

Gene set: Complement component deficiency
